GO term: U2 snRNP binding
Species: Drosophila melanogaster
Database: Gene Ontology annotations
Description: Binding to a U2 small nuclear ribonucleoprotein particle.
Identifier: GO:1990447
Parent terms: is a snRNP binding
Aspect: molecular function
Evidence codes: IDA direct assay

Genes annotated directly (1):
- barc (barricade): enables, IDA PMID:28935704
